GO term: hemangioblast cell differentiation
Species: Mus musculus
Database: Gene Ontology annotations
Description: The process in which a relatively unspecialized cell acquires the characteristics of a mature hemangioblast. Hemangioblasts are the proposed common precursor of blood and endothelial lineages.
Identifier: GO:0060217
Parent terms: is a mesodermal cell differentiation; part of primitive hemopoiesis
Aspect: biological process
Evidence codes: IMP mutant phenotype

Genes annotated directly (1):
- Tal1 (T cell acute lymphocytic leukemia 1): acts upstream of or within, IMP (results in acquisition of features of hemangioblast) PMID:15677567; IMP (results in acquisition of features of hemangioblast) PMID:18550854; IMP (results in acquisition of features of hemangioblast) PMID:19182774
